positive regulation of T cell mediated cytotoxicity directed against tumor cell target (GO:0002854)
Homo sapiens, miEAA, GO Annotations indirect mature

microRNAs (4):
hsa-miR-126-5p, hsa-miR-26b-5p, hsa-miR-375-3p, hsa-miR-4795-3p
